Self Mutilation
Homo sapiens, Rat Genome Database disease ontology annotations

The act of injuring one's own body to the extent of cutting off or permanently destroying a limb or other essential part of a body.

Identifier: DOID:9008879
Parent terms: is a Wounds and Injuries
Evidence codes: IAGP association of genotype and phenotype

Genes annotated directly (6):
- BLM (BLM RecQ like helicase): IAGP from ClinVar PMID:25741868
- EP300 (EP300 lysine acetyltransferase): IAGP from ClinVar PMID:25741868
- ZMYND11 (zinc finger MYND-type containing 11): IAGP from ClinVar PMID:25741868
- ASXL3 (ASXL transcriptional regulator 3): IAGP from ClinVar PMID:25741868
- NTRK1 (neurotrophic receptor tyrosine kinase 1): IAGP from ClinVar PMID:10982191; IAGP from ClinVar PMID:23799134; IAGP from ClinVar PMID:25741868
- HERC2 (HECT and RLD domain containing E3 ubiquitin protein ligase 2): IAGP from ClinVar PMID:25741868
